microRNA set: mRNA (N6-adenosine)-methyltransferase activity (GO:0001734)
Species: Mus musculus
Database: miEAA, GO Annotations indirect mature

microRNAs (1):
- mmu-miR-324-3p
